Organism: Rattus norvegicus
Source: Gene Ontology annotations
Aspect: molecular function
Evidence codes: IBA biological aspect of ancestor; IEA electronic annotation; ISO sequence orthology

Genes annotated directly (1):
- Ids (iduronate 2-sulfatase): enables, IEA; IBA; ISO

GO term: iduronate-2-sulfatase activity
Catalysis of the hydrolysis of the 2-sulfate groups of the L-iduronate 2-sulfate units of dermatan sulfate, heparan sulfate and heparin.
Identifier: GO:0004423
Synonyms: iduronate-2-sulphatase activity
Parent terms: is a sulfuric ester hydrolase activity
